TBC1D30 (Homo sapiens): relations recorded in curated interaction databases

TBC1D30 interacts with ATG9A (BioGRID) [PMID 34369648]; CEP70 (IntAct/BioGRID) [PMID 32296183]; DDX39A (BioGRID) [PMID 32393512]; ESR1 (IntAct/BioGRID) [PMID 31527615]; ESR2 (BioGRID) [PMID 29509190]; EXOC6 (BioGRID) [PMID 26553929]; GOLGA2 (IntAct/BioGRID) [PMID 32296183]; GOLGA6L9 (IntAct/BioGRID) [PMID 32296183]; GRIPAP1 (IntAct/BioGRID) [PMID 32296183]; HOMEZ (BioGRID) [PMID 32296183]; HOOK2 (IntAct/BioGRID) [PMID 32296183]; HSF2BP (IntAct/BioGRID) [PMID 32296183]; KRT35 (IntAct/BioGRID) [PMID 32296183]; MYO5B (BioGRID) [PMID 26553929]; RNF123 (BioGRID) [PMID 29676528]; S100A2 (BioGRID) [PMID 33961781]; SCOC (IntAct/BioGRID) [PMID 28514442, 33961781]; SNAP23 (IntAct) [PMID 26359495]; STX3 (BioGRID) [PMID 26553929]; SYTL4 (BioGRID) [PMID 26553929]; TFIP11 (IntAct/BioGRID) [PMID 32296183]; TRIM25 (BioGRID) [PMID 29117863]; VIRMA (BioGRID) [PMID 29507755]; ZRANB1 (IntAct/BioGRID) [PMID 32296183].